GO term: neuronal signal transduction
Species: Bos taurus
Database: Gene Ontology annotations
Description: The process in which an activated neuronal cell receptor conveys information down a signaling pathway, resulting in a change in the function or state of a cell. This process may be intracellular or intercellular.
Identifier: GO:0023041
Parent terms: is a signal transduction
Aspect: biological process
Evidence codes: IEA electronic annotation; ISS sequence or structural similarity

Genes annotated directly (2):
- MACO1 (macoilin 1): involved in, IEA; ISS
- P2RY11 (purinergic receptor P2Y11): involved in, IEA
